GO term: mitotic DNA replication checkpoint signaling
Species: Canis lupus familiaris
Database: Gene Ontology annotations
Description: A signal transduction process that contributes to a mitotic DNA replication checkpoint.
Identifier: GO:0033314
Synonyms: mitotic cell cycle DNA replication checkpoint; mitotic DNA replication checkpoint; S-M checkpoint; S-M DNA replication checkpoint; signal transduction involved in S-M checkpoint
Parent terms: is a DNA replication checkpoint signaling; is a mitotic DNA integrity checkpoint signaling; is a mitotic G2/M transition checkpoint
Aspect: biological process
Evidence codes: IBA biological aspect of ancestor; IEA electronic annotation

Genes annotated directly (1):
- TICRR (TOPBP1 interacting checkpoint and replication regulator): involved in, IEA; IBA

Genes annotated directly: involved in, IEA (6):
CDC6 DONSON HUS1 LOC119877459 NAE1 ORC1

Genes annotated directly: involved in, IBA; IEA (4):
CLSPN, RAD17, TOPBP1, ZNF830
